GO term: regulation of deadenylation-dependent decapping of nuclear-transcribed mRNA
Species: Mus musculus
Database: Gene Ontology annotations
Description: Any process that modulates the frequency, rate or extent of deadenylation-dependent decapping of nuclear-transcribed mRNA.
Identifier: GO:0106288
Parent terms: is a regulation of mRNA catabolic process
Regulates: regulates deadenylation-dependent decapping of nuclear-transcribed mRNA
Child terms with annotated genes: negative regulation of deadenylation-dependent decapping of nuclear-transcribed mRNA (1)
Aspect: biological process
Evidence codes: IEA electronic annotation; ISO sequence orthology; ISS sequence or structural similarity

Genes annotated directly (1):
- Caprin1 (cell cycle associated protein 1): involved in, ISS; IEA; ISO

Further genes annotated to more specific terms (1):
Eif4enif1
